Organism: Candida parapsilosis CDC317
Source: Gene Ontology annotations
Aspect: biological process
Evidence codes: IEA electronic annotation

Genes annotated directly: acts upstream of or within, IEA (6):
CPAR2_200450, CPAR2_210640, CPAR2_302920, CPAR2_500670, SEC14, TRS33

Further genes annotated to more specific terms (19):
- TIP20 (Tip20p)
- BUD7 (exomer complex subunit)
- CPAR2_702580 (uncharacterized protein)
- CPAR2_805310 (uncharacterized protein)
- SAR1 (Arf family GTPase)
- USO1 (Uso1p)
- CPAR2_211540 (uncharacterized protein)
- CPAR2_106390 (uncharacterized protein)
- SEC24 (COPII subunit)
- PEP1 (type I sorting receptor)
- ERD1 (Erd1p)
- GEA2 (Arf family guanine nucleotide exchange factor)
- RGD1 (Rgd1p)
- CPAR2_502330 (coatomer subunit epsilon)
- PGA63 (Pga63p)
- SEC23 (GTPase-activating protein)
- CPAR2_101560 (uncharacterized protein)
- CPAR2_501080 (uncharacterized protein)
- CPAR2_211220 (uncharacterized protein)

GO term: Golgi vesicle transport
The directed movement of substances into, out of or within the Golgi apparatus, mediated by vesicles.
Identifier: GO:0048193
Parent terms: is a vesicle-mediated transport
Child terms with annotated genes: endoplasmic reticulum to Golgi vesicle-mediated transport (9); retrograde vesicle-mediated transport, Golgi to endoplasmic reticulum (3); intra-Golgi vesicle-mediated transport (1); post-Golgi vesicle-mediated transport (5); vesicle fusion with Golgi apparatus (1)
